Organism: Rattus norvegicus
Source: Alliance of Genome Resources disease annotations
Evidence codes: IEA electronic annotation

Associated genes (1):
- Spaca1 (sperm acrosome associated 1): implicated via orthology, IEA based on SPACA1 (Hsa)

Disease: spermatogenic failure 85
A spermatogenic failure characterized by globozoospermia and reduced progressive motility that has material basis in homozygous mutation in the SPACA1 gene on chromosome 6q15.
Identifier: DOID:0070584
Synonyms: SPGF85
Parent terms: is a autosomal recessive disease; is a male infertility due to globozoospermia
